Organism: Homo sapiens
Source: miEAA, NPInter mature

microRNAs (41):
hsa-miR-10b-3p hsa-miR-1224-3p hsa-miR-1225-3p hsa-miR-1266-5p hsa-miR-1272 hsa-miR-186-3p hsa-miR-1912-3p hsa-miR-205-3p hsa-miR-219a-1-3p hsa-miR-30a-3p hsa-miR-30d-3p hsa-miR-30e-3p hsa-miR-3154 hsa-miR-3164 hsa-miR-3179 hsa-miR-3202 hsa-miR-320a-3p hsa-miR-320b hsa-miR-320c hsa-miR-320d hsa-miR-330-3p hsa-miR-34b-3p hsa-miR-382-3p hsa-miR-4251 hsa-miR-4282
hsa-miR-4320 hsa-miR-4330 hsa-miR-499a-3p hsa-miR-510-5p hsa-miR-520g-3p hsa-miR-520h hsa-miR-539-5p hsa-miR-548n hsa-miR-548t-5p hsa-miR-548u hsa-miR-561-3p hsa-miR-580-3p hsa-miR-589-3p hsa-miR-617 hsa-miR-7-2-3p hsa-miR-9-3p

microRNA set: ENOSF1
